Organism: Homo sapiens
Source: Harmonizome dataset NURSA Protein-Protein Interactions
Set type: interacting protein
Association: protein-protein associations by co-occurrence of proteins in complexes recovered using IP-MS
Measurement: protein complex by immuno-precipitation followed by mass spectrometry

Genes (5):
PAF1 CTR9 LEO1 SKIC8 EIF3C

Gene list: CDC73
cell division cycle 73. This gene encodes a tumor suppressor that is involved in transcriptional and post-transcriptional control pathways. The protein is a component of the the PAF protein complex, which associates with the RNA polymerase II subunit POLR2A and with a histone methyltransferase complex. This protein appears to facilitate the association of 3' mRNA processing factors with actively-transcribed chromatin. Mutations in this gene have been linked to hyperparathyroidism-jaw tumor syndrome, familial isolated hyperparathyroidism, and parathyroid carcinoma. [provided by RefSeq, Jul 2009] (NCBI Entrez Gene Database, 79577)
Link: http://www.ncbi.nlm.nih.gov/gene/79577
